Organism: Homo sapiens
Source: MSigDB 2026.2.Hs, KEGG MEDICUS pathways

Members (28):
TCIRG1, ATP6V0E1, ATP6V0A4, ATP6V1G3, ATP6V0D2, ATP6V1H, ATP6V1E1, ATP6V0E2, ATP6V0A2, DMXL2, ATP6V1G2, WDR7, ATP6V0B, ATP6V1C1, ATP6V0D1, ROGDI, ATP6V1G1, ATP6V1A, ATP6V1E2, ATP6V0C, ATP6V1B2, ATP6V1F, ATP6V1B1, ATP6V0A1, ATP6V1D,
DMXL1, ATP6AP1, ATP6V1C2

Gene list: KEGG_MEDICUS_REFERENCE_RECRUITMENT_OF_V_ATPASE_TO_LYSOSOME
Pathway Definition from KEGG: (DMXL+ROGDI+WDR7) == V1ATPase == VoATPase. Recruitment of V-ATPase to lysosome. Pathway ID: N02024. Pathway type: Reference. Pathway class: nt06551 Lysosome.
Exact source: N02024
